Refractory Cytopenia of Childhood
Homo sapiens, DisGeNET, all sources

UMLS: C2826323
Class: Neoplastic Process

Score 0.1 to 0.3 (5):
- MTOR (mechanistic target of rapamycin kinase)
- TFE3 (transcription factor binding to IGHM enhancer 3)
- VEGFA (vascular endothelial growth factor A)
- VHL (von Hippel-Lindau tumor suppressor)
- CD274 (CD274 molecule)

Score below 0.1, mostly text-mined (259):
IL2, HIF1A, CA9, KDR, IL6, TP53, SMUG1, LARP6, CSF2, CTLA4, MET, AXL, HLA-A, PAX2, PDCD1, PAX8, PBRM1, PARP1, ALK, AR, CD38, DNMT1, EIF4EBP1, EZH2, FHIT,
FOLH1, GPT, HLA-C, IFNA1, IFNA13, IGF1, IL1B, CD82, KIT, YBX1, PRCC, PTEN, SDHB, SDHC, SFPQ, TSC2, CXCR4, TFEB, PROM1, ABCG2, SETD2, BHD, ASPSCR1, DAB2IP, FLCN,
MIR106B, MIR23A, ACVRL1, AHR, AKT1, ALB, ANXA6, ARSA, AVP, B2M, BCL2, BGLAP, BNIP3, BSG, C1QBP, CALR, CASP2, CASP8, CBS, CCK, CD68, CD70, CDK1, CDH3, CDH15,
CDH16, CDKN2B, CEBPB, ABCC2, COL5A1, COL6A3, COL11A1, COL11A2, CRABP1, CRABP2, CRP, CTNNB1, CTSK, DAPK1, DVL2, EPAS1, ERBB2, ETFA, FGB, FGFR2, FH, FLT1, FN1, GH1, GRP,
HOXA11, ICAM1, IFNB1, IFNG, IGF1R, IGFBP7, IL4, CXCL8, CXCR2, ITGA5, KLRC1, KRAS, KRT7, LAMP2, LGALS3, EPCAM, MDM2, KMT2A, MT-CO2, MUC1, MYC, NEDD8, CCN3, P2RY1, PRDX1,
SERPINE1, PRKN, PCNA, PDGFRB, ENPP2, PFN1, ABCB1, SLC25A3, PITX1, PKM, POLR2A, POMC, PRKCZ, MAPK3, MAP2K7, PSEN1, PTGS2, PTPRG, RAP1GAP, RARB, RBP1, RBP2, REG1A, RPL17, SDHD,
SELP, SH3GL2, SNCA, SOX2, SST, STAT3, HNF1B, TRBV20OR9-2, TERT, TGFB1, TNF, TSC1, UGT1A, VCL, XRCC1, BSND, BAP1, DEGS1, EIF3D, TNFSF13, TNFSF12, SPHK1, CLDN8, CLDN1, LRRFIP1,
ADIPOQ, NCR1, SPATA2, PTPRU, NAMPT, AKR1A1, HOXB13, ANP32B, TNFSF13B, NES, IL24, TBC1D8, FSTL1, RASSF1, CHEK2, RNF139, ACKR5, DKK1, SMG1, TBC1D9, ARC, SIRT1, TRAM1, AMACR, SNHG1,
QPCT, INTS1, DKK3, DKK2, PYCARD, UHRF1, NOX4, TMED7, ADIPOR1, APH1A, CHCHD2, TNFRSF12A, MED15, WWOX, CDHR5, EGLN1, TET2, SAMD9, ANKHD1, CEP55, SAGE1, PNRC2, SULF2, SUSD2, ERAP2,
BIRC7, MUL1, ADIPOR2, JADE1, COL18A1, C19orf48P, UBASH3B, EGLN2, MAL2, SLCO6A1, GATA5, UBE2F, ABCA13, CBLL2, GLIS3, SKA1, NCR3, TICAM2, GSTK1, MIR10A, MIR195, MIR198, MIR205, MIR21, MIR210,
MIR29B1, MIR29B2, TNFSF12-TNFSF13, CD24, TMED7-TICAM2, RPL17-C18orf32, RAB4B-EGLN2, MTCO2P12, LNCARSR
